TG(24:0/20:3n6/22:5(4Z,7Z,10Z,13Z,16Z))
Homo sapiens, Harmonizome dataset HMDB Metabolites of Enzymes

Link: http://www.hmdb.ca/metabolites/HMDB47453
Set type: metabolite
Association: protein-metabolite associations by manual literature curation
Measurement: association by literature curation

Genes (34):
MOGAT3, CEL, PNLIPRP1, PNLIPRP2, CD36, CPT2, CPT1A, LIPF, PNPLA3, PNPLA4, MTTP, APOA5, LIPE, APOA1, MOGAT2, CPT1B, PNLIP, APOA4, APOC3, CES1, MGLL, LIPG, SLC27A1, CETP, LPL,
LIPA, MOGAT1, DGAT1, PLB1, P4HB, APOB, APOE, DGAT2, LIPC
